Organism: Schizosaccharomyces pombe
Source: PomBase single-locus phenotype annotations

Genes whose perturbation gives this phenotype (1):
- mae2: mae2+ (wild_type, Overexpression, Enzyme assay data) PMID:10187772

Phenotype: increased malate dehydrogenase (decarboxylating) (NAD+) activity
A molecular function phenotype in which the observed rate of malate dehydrogenase (decarboxylating) (NAD+) activity is increased.
Identifier: FYPO:0003419
Synonyms: increased (S)-malate:NAD+ oxidoreductase (oxaloacetate-decarboxylating) activity; increased malate dehydrogenase (oxaloacetate-decarboxylating) activity
Parent terms: is a increased catalytic activity; is a abnormal malate dehydrogenase (decarboxylating) (NAD+) activity
